Organism: Homo sapiens
Source: Enrichr library Rare Diseases GeneRIF ARCHS4 Predictions
Set type: genes associated with a disease
Resource: https://www.ncbi.nlm.nih.gov/gene/about-generif

Genes (200):
DUSP5, SLAMF8, ZC3H12A, UBD, ICAM1, NFKB2, TNIP1, LY75, TIFAB, MRC1, DEFA6, IL12B, IGHA1, OLFM4, LGALS9, IL4R, CLDN7, ZMIZ2, KCNK13, GM2A, BTNL3, BCL3, EHD4, APOL3, HLA-A,
PIM3, SBNO2, LIPA, FUT3, OR2I1, GAK, IGKC, HLA-DMB, HAPLN3, SIRPA, TBC1D2B, SLC27A3, FGD2, FURIN, LAP3, TAP1, NCKAP1L, RFTN1, CLEC10A, PARP10, MGAT1, CD40, HLA-DRB1, IGHA2, CXCL13,
TYMP, RASSF4, TMBIM1, ISG20, VDR, CCR5, SYNGR2, AC234582.1, IRF1, RAPGEF1, OAS2, MVP, SQOR, STAT6, SOCS1, CHMP4B, MLLT6, ARHGAP31, CD4, ESPNL, GBP1, HLA-DRB3, CNDP2, HLA-DPA1, NR1H3,
C1QA, FMNL3, AMN, OAS1, HLA-DQB1, SLC15A3, NBL1, PHGR1, IGLC3, TCIRG1, CTSH, CD1A, CDX1, DHX58, CCL15-CCL14, MAPKAPK2, PRKCD, LILRA3, MYO1A, IRF9, TEP1, ALOX15, GPR31, PTPN1, EPSTI1,
ANPEP, WDFY4, CXCL11, AOC1, CD209, NFKBIE, VILL, IGKV3D-11, ADA2, NUB1, CD83, CDC42EP5, ST14, XXBAC-BPG246D15.9, TMEM127, GBP2, IL10RA, CLCA1, DGAT1, TPSAB1, WARS1, ADAMDEC1, PML, LAMP3, CD274,
UNC93B1, PRR15L, REG3A, HLA-DPB1, ACE, RELB, RUFY4, CDHR5, CR2, GRN, CCL22, TNFSF10, TREM2, MUC13, C1QB, CD80, CD68, SPINK4, PDCD1LG2, ADCY7, CCL25, EPS8L3, ZNFX1, IFI35, MISP,
ZNF366, LILRB4, ITGAM, CD86, MAN2B1, TSPAN8, C1QC, IFNGR2, CCL19, TNFRSF14, COXFA4L3, CD1B, TRAF1, DMBT1, IGHG4, CXCL16, FPR3, TMEM54, CSF1R, PRSS8, SLCO2B1, DTX3L, RNF19B, TFF3, MMP12,
MX1, PLEKHO1, ANXA11, ACSL5, GBP4, CCL21, SH3BP1, IGHGP, IL15RA, CXCL9, TNFAIP2, CTSZ, PLA2G2A, RPS6KA1, BIRC3, PARP12, STAT1, CYTH1, SLAMF7, DEFA5, ANO9, IDO1, KCNQ1, MSC, NFKB1

Gene list: Idiopathic acute eosinophilic pneumonia
